CIP2A (Homo sapiens): relations recorded in curated interaction databases

CIP2A interacts with ABCE1 (BioGRID) [PMID 25659154]; ACP3 (BioGRID) [PMID 28675297]; ACTR1A (BioGRID) [PMID 34079125]; ALDH3A2 (IntAct/BioGRID) [PMID 26186194, 28514442, 33961781]; ARMC5 (BioGRID) [PMID 35687106]; ASXL1 (BioGRID) [PMID 32683582]; AVPR2 (BioGRID) [PMID 33961781]; BAP1 (BioGRID) [PMID 35446349]; BCAR1 (BioGRID) [PMID 33001583]; BRCA1 (IntAct/BioGRID) [PMID 29656893, 34591612]; BTNL9 (BioGRID) [PMID 33961781]; C19orf38 (BioGRID) [PMID 33961781]; C3orf18 (BioGRID) [PMID 33961781]; C5AR1 (BioGRID) [PMID 33961781]; CA14 (IntAct/BioGRID) [PMID 26186194, 28514442, 33961781]; CAPZB (BioGRID) [PMID 35271311]; CCAR1 (IntAct/BioGRID) [PMID 30021884]; CD274 (IntAct/BioGRID) [PMID 26186194, 28514442, 33961781]; CD40 (BioGRID) [PMID 33961781]; CD83 (IntAct/BioGRID) [PMID 28514442, 33961781]; CDH1 (BioGRID) [PMID 25468996]; CDK1 (BioGRID) [PMID 25833693]; CEACAM21 (IntAct/BioGRID) [PMID 26186194, 28514442, 33961781]; CENPC (BioGRID) [PMID 25833693]; CEP104 (IntAct/BioGRID) [PMID 26638075].
CIP2A interacts with CEP128 (IntAct/BioGRID) [PMID 26638075]; CEP152 (BioGRID) [PMID 25833693]; CEP192 (BioGRID) [PMID 25833693]; CFTR (IntAct/BioGRID) [PMID 26618866, 36012204]; CHRM4 (IntAct/BioGRID) [PMID 28514442, 33961781]; CLEC16A (BioGRID) [PMID 36538041]; CNTROB (IntAct/BioGRID) [PMID 26638075]; COMTD1 (IntAct/BioGRID) [PMID 26186194, 28514442, 33961781]; CSPP1 (BioGRID) [PMID 25833693]; CUL3 (BioGRID) [PMID 35563538]; CXCR4 (BioGRID) [PMID 33961781]; CYB5B (BioGRID) [PMID 33961781]; DDRGK1 (BioGRID) [PMID 32807901]; DHFR2 (BioGRID) [PMID 34079125]; DNAJA1 (BioGRID) [PMID 33957083]; DUSP12 (BioGRID) [PMID 28675297]; DYNC1LI1 (BioGRID) [PMID 28718761]; EDNRB (IntAct/BioGRID) [PMID 28514442, 33961781]; EFNA4 (BioGRID) [PMID 33961781]; EFNA5 (BioGRID) [PMID 33961781]; EFNB1 (BioGRID) [PMID 33961781]; EGFR (BioGRID) [PMID 23956138, 25754235]; EGLN3 (BioGRID) [PMID 26972000]; ENOSF1 (BioGRID) [PMID 33961781]; F2RL1 (BioGRID) [PMID 33961781].
CIP2A interacts with FAM234A (BioGRID) [PMID 33961781]; FLT1 (IntAct) [PMID 23063127]; FPR1 (BioGRID) [PMID 33961781]; FXYD3 (BioGRID) [PMID 33961781]; FXYD6 (BioGRID) [PMID 33961781]; FZD10 (IntAct/BioGRID) [PMID 28514442, 33961781]; G3BP1 (BioGRID) [PMID 26777405]; GAN (BioGRID) [PMID 26460568]; GBF1 (BioGRID) [PMID 31519766]; GCGR (BioGRID) [PMID 33961781]; GOLGA4 (BioGRID) [PMID 34145035]; GPR17 (BioGRID) [PMID 33961781]; GPR182 (BioGRID) [PMID 33961781]; GSK3A (BioGRID) [PMID 36779422]; GSK3B (BioGRID) [PMID 36779422]; GYPA (BioGRID) [PMID 33961781]; HCST (BioGRID) [PMID 33961781]; HDAC1 (BioGRID) [PMID 34709266]; HTR2C (IntAct/BioGRID) [PMID 28514442, 33961781]; IK (IntAct) [PMID 24996188]; IL1R2 (IntAct/BioGRID) [PMID 28514442, 33961781]; IMPDH2 (BioGRID) [PMID 34079125]; JTB (BioGRID) [PMID 33961781]; KBTBD4 (BioGRID) [PMID 33417871]; KDF1 (BioGRID) [PMID 32239614].
CIP2A interacts with KDM1A (BioGRID) [PMID 34709266]; KIR2DL4 (BioGRID) [PMID 33961781]; LAMB2 (BioGRID) [PMID 34145035]; LAMP1 (BioGRID) [PMID 35271311]; LMAN1 (BioGRID) [PMID 34079125]; LMBR1L (BioGRID) [PMID 31073040]; LRFN4 (IntAct/BioGRID) [PMID 28514442, 33961781]; LRRC4 (IntAct/BioGRID) [PMID 28514442, 33961781]; LRRC59 (BioGRID) [PMID 25833693]; LRRC61 (BioGRID) [PMID 33961781]; LRRK2 (IntAct) [PMID 31046837]; MED4 (IntAct/BioGRID) [PMID 25281560]; MFN2 (BioGRID) [PMID 32877691]; MFNG (BioGRID) [PMID 33961781]; MLNR (BioGRID) [PMID 33961781]; MYC (IntAct/BioGRID) [PMID 17632056, 25833693]; NDC80 (BioGRID) [PMID 25833693]; NEK2 (BioGRID) [PMID 25833693]; NPTN (BioGRID) [PMID 33961781]; NPY2R (IntAct/BioGRID) [PMID 28514442, 33961781]; NTRK1 (BioGRID) [PMID 25921289]; NXF1 (BioGRID) [PMID 22658674]; OFD1 (IntAct/BioGRID) [PMID 26638075]; OPALIN (BioGRID) [PMID 33961781]; P2RY10 (BioGRID) [PMID 33961781].
CIP2A interacts with P2RY6 (IntAct/BioGRID) [PMID 30833792]; P2RY8 (BioGRID) [PMID 33961781]; PARP1 (BioGRID) [PMID 35013556]; PHF21A (BioGRID) [PMID 34709266]; PHLPP1 (BioGRID) [PMID 33397691]; PIK3R1 (BioGRID) [PMID 34145035]; PLEKHA4 (BioGRID) [PMID 31091453]; PNKD (IntAct/BioGRID) [PMID 26186194, 28514442]; POC1B (IntAct/BioGRID) [PMID 26638075]; PPEF2 (IntAct/BioGRID) [PMID 27880917]; PPP2R1A (IntAct/BioGRID) [PMID 17632056, 19293187]; PPP2R5C (BioGRID) [PMID 28174209]; PRNP (BioGRID) [PMID 36543142]; PSMA1 (BioGRID) [PMID 25833693]; PSMA3 (BioGRID) [PMID 25833693]; PTGER3 (BioGRID) [PMID 26186194, 33961781]; PTK2 (BioGRID) [PMID 34079125]; PTPRM (BioGRID) [PMID 28675297]; PTPRN (BioGRID) [PMID 27432908]; RAB11A (BioGRID) [PMID 35271311]; RAB7A (BioGRID) [PMID 35271311]; RBM5 (BioGRID) [PMID 25833693]; RCOR1 (BioGRID) [PMID 34709266]; RICTOR (BioGRID) [PMID 35973513]; RNF2 (BioGRID) [PMID 25833693].
CIP2A interacts with RNF4 (BioGRID) [PMID 29180619]; SCN2B (IntAct/BioGRID) [PMID 26186194, 28514442, 33961781]; SEMA4C (BioGRID) [PMID 33961781]; SGO1 (BioGRID) [PMID 25736928]; SIGLECL1 (IntAct/BioGRID) [PMID 28514442, 33961781]; SLC25A28 (IntAct/BioGRID) [PMID 30833792]; SLC30A4 (BioGRID) [PMID 26186194, 33961781]; SMC5 (BioGRID) [PMID 25833693]; SNCA (BioGRID) [PMID 36634849]; ST6GAL1 (BioGRID) [PMID 33961781]; STIP1 (BioGRID) [PMID 33239621]; STOM (IntAct/BioGRID) [PMID 27173435]; STUB1 (BioGRID) [PMID 24293411]; SYMPK (BioGRID) [PMID 29395067]; SYNCRIP (BioGRID) [PMID 34145035]; TACSTD2 (BioGRID) [PMID 33961781]; TDRD3 (BioGRID) [PMID 29395067]; TIPARP (BioGRID) [PMID 35439318]; TNFSF13B (IntAct/BioGRID) [PMID 30833792]; TNIP2 (BioGRID) [PMID 27609421]; TNRC6C (BioGRID) [PMID 29395067]; TOPBP1 (BioGRID) [PMID 25833693, 34145035]; TPST2 (BioGRID) [PMID 33961781]; TRIM67 (BioGRID) [PMID 36215168]; TSPAN10 (BioGRID) [PMID 33961781].
CIP2A interacts with TUBB (BioGRID) [PMID 34079125]; UBR5 (BioGRID) [PMID 34145035]; UCHL1 (BioGRID) [PMID 32120844]; UNC5B (BioGRID) [PMID 21172653]; UNC93B1 (IntAct/BioGRID) [PMID 30833792]; VASN (IntAct/BioGRID) [PMID 28514442, 33961781]; VCL (BioGRID) [PMID 34079125]; VCP (BioGRID) [PMID 23383273]; VIPR2 (IntAct/BioGRID) [PMID 28514442, 33961781]; VSIG1 (BioGRID) [PMID 33961781]; VSIG2 (IntAct/BioGRID) [PMID 26186194, 28514442, 33961781]; WWC3 (BioGRID) [PMID 34145035]; XPO1 (BioGRID) [PMID 26673895]; ZRANB1 (BioGRID) [PMID 35944360].